# MP_INCREASED_CIRCULATING_ADIPONECTIN_LEVEL

Organism: Mus musculus
Source: MSigDB 2026.2.Mm, Mammalian Phenotype Ontology

greater than the normal concentration in the blood of a protein hormone that regulates glucose homeostasis and metabolism of lipids; it is normally produced by adipose tissue

Members (20):
Adipoq Adipor2 Akr1b7 Akt1 Arv1 Bbs12 Brd2 Ccdc92 Cdh13 Cideb Crebbp Dok1 Ghr Lmna Lrp6 Mark3 Pde3b Plaat1 Pparg Zeb1

Exact source: MP:0030969
